# stress fiber

Organism: Gallus gallus
Source: Gene Ontology annotations
Aspect: cellular component
Evidence codes: IBA biological aspect of ancestor; IDA direct assay; IEA electronic annotation; ISS sequence or structural similarity

A contractile actin filament bundle that consists of short actin filaments with alternating polarity, cross-linked by alpha-actinin and possibly other actin bundling proteins, and with myosin present in a periodic distribution along the fiber.

Genes annotated directly (14):
- TBX5 (T-box 5): located in, IDA PMID:15302601
- ZYX (zyxin): is active in, IBA | located in, IDA PMID:8294495
- GAS2L2 (growth arrest specific 2 like 2): colocalizes with, IBA
- CSRP1 (cysteine and glycine rich protein 1): located in, IDA PMID:8294495; IDA (part of gizzard smooth muscle) PMID:9314536
- MYL9 (myosin, light chain 9, regulatory): is active in, IBA; IEA
- PDLIM3 (PDZ and LIM domain 3): is active in, IBA | located in, IDA (part of fibroblast) PMID:10506181
- VCL (vinculin): located in, IDA PMID:2118142
- PDLIM7 (PDZ and LIM domain 7): is active in, IBA | located in, IDA PMID:15302601; IDA (part of epicardium) PMID:16880269
- ACTA1 (actin alpha 1, skeletal muscle): is active in, IBA | located in, ISS
- MYH9 (myosin, heavy chain 9, non-muscle): located in, IEA; ISS PMID:1912569
- PXN (paxillin): located in, IDA PMID:2118142
- ACTN1 (actinin, alpha 1): is active in, IBA | located in, IDA (part of fibroblast) PMID:10506181; IDA (part of gizzard smooth muscle) PMID:9314536
- XIRP1 (xin actin binding repeat containing 1): colocalizes with, IBA
- BLOC1S6 (biogenesis of lysosomal organelles complex 1 subunit 6): is active in, IBA; IEA

Genes annotated directly: located in, IEA (22):
AFAP1, CALD1, CNN2, CORO1B, DCTN4, DIXDC1, DST, EVL, FERMT2, LIMA1, LUZP1, MST1R, MYH10, NEBL, PALLD, PGM5, PPP1R12A, SEPTIN7, SEPTIN9, SH2B1, TPM4, VANGL2

Genes annotated directly: is active in, IBA | located in, IEA (7):
- ABLIM1 (actin binding LIM protein 1)
- ABLIM3 (actin binding LIM protein family member 3)
- FHL3 (four and a half LIM domains 3)
- FAM107A (family with sequence similarity 107 member A)
- MYLK (myosin light chain kinase)
- FBLIM1 (filamin binding LIM protein 1)
- MYL12B (myosin light chain 12B)

Genes annotated directly: colocalizes with, IEA (4):
FHOD1, MESDC1, MICALL2, TEK

Genes annotated directly: is active in, IBA (7):
A0A8V0Y055, LDB3, SYNPO, PDLIM4, LPP, PDLIM5, SYNPO2

Identifier: GO:0001725
Synonyms: stress fibre
Parent terms: is a actomyosin; is a contractile actin filament bundle
